# 4-hydroxy-tetrahydrodipicolinate synthase activity

Organism: Aspergillus nidulans FGSC A4
Source: Gene Ontology annotations
Aspect: molecular function
Evidence codes: IBA biological aspect of ancestor

Catalysis of the reaction: L-aspartate 4-semialdehyde + pyruvate = (2S,4S)-4-hydroxy-2,3,4,5-tetrahydrodipicolinate + H2O + H+.

Genes annotated directly: enables, IBA (7):
AN1503, ANIA_02859, ANIA_00617, ANIA_06029, ANIA_02728, ANIA_10990, ANIA_07929

Identifier: GO:0008840
Synonyms: dihydrodipicolinate synthase activity
Parent terms: is a amine-lyase activity
